Relations of Homo sapiens OR2S2 in curated interaction databases, through Pathway Commons

OR2S2 interacts with CCPG1 (IntAct/BioGRID) [PMID 26186194, 28514442]; EMC7 (BioGRID) [PMID 26186194].